Intestinal Helminthiasis
Mus musculus, Rat Genome Database disease ontology annotations

Identifier: DOID:9001455
Parent terms: is a parasitic helminthiasis infectious disease; is a Parasitic Intestinal Diseases
Child terms with annotated genes: angiostrongyliasis (6); strongyloidiasis (2)
Evidence codes: IMP mutant phenotype

Genes annotated directly (3):
- Ifng (interferon gamma): IMP PMID:29950724
- Nfkb1 (nuclear factor of kappa light polypeptide gene enhancer in B cells 1, p105): disease progression, IMP PMID:12370384
- Nfkb2 (nuclear factor of kappa light polypeptide gene enhancer in B cells 2, p49/p100): treatment, IMP PMID:12370384

Further genes annotated to more specific terms (7):
Mobp, Il5, Il33, Mag, Il18, Il1rl1, Mbp
